Disease: Malignant neoplasm of soft tissue
Species: Homo sapiens
Database: DisGeNET, all sources
UMLS: C4551686
Class: Neoplastic Process

Score 0.1 to 0.3 (26):
ALK, BRAF, CDK4, CDKN2A, CTNNB1, EGFR, ERBB2, EWSR1, FUS, KIT, KRAS, MDM2, PIK3CA, SMARCA4, SSX2, SS18, SYT1, TP53, VEGFA, CIC, DICER1, CD274, BCOR, CCNB3, SSX2B,
DUX4

Score below 0.1, mostly text-mined (673):
CCND1, FOXO1, PAX3, RAF1, AKT1, MYC, ABCB1, ERG, GLI1, HIF1A, IGF1R, MET, PIK3CB, PIK3CD, PIK3CG, YAP1, ZHX2, TBC1D9, BCL2, HRAS, IGF1, PDGFRA, SMARCB1, CD248, ATF1,
CDKN1A, DDIT3, EGF, FLI1, FN1, H3-3A, H3-3B, IGF2, KDR, MDM4, CD99, NFATC2, PAX7, PTEN, RET, YWHAE, BRCA1, BRCA2, CD34, CTAG1B, DES, ETV4, FOLH1, MUC4, NRAS,
PDCD1, TSPAN31, TLE1, TNF, PATZ1, NANS, JAZF1, CTAG1A, MIR182, ATRX, CAV1, CD44, CDKN2B, COL1A1, CSF1R, CSF2, FLII, MTOR, HGF, HTC2, ITGAM, LAG3, STMN1, MRC1, MYOG,
PDGFB, PMS2, MAPK1, PTGS2, RPE65, SOX2, SRC, STAT3, TAFAZZIN, TFE3, UVRAG, TAF15, TP63, PROM1, CKAP4, FOXP1, ANO1, SLC12A9, NUTM1, H3P10, ABL1, PARP1, ALDH1A1, APC, CD6,
CMD1B, CLDN4, CRK, MAPK14, DMD, EPHB2, ERCC1, ERCC2, ERCC5, ESR1, ETV6, EZH2, FAP, FGF2, FOXM1, FLT1, FLT3, FOS, GABPA, IDH1, IL4, KRT7, MLH1, KMT2A, MME,
MMP9, MST1R, MYCN, MYOD1, NF1, NFE2L2, NKX2-2, NME1, NOS2, NPM1, NTRK1, ROR1, SERPINE1, PDGFRB, PLOD2, MAPK3, MAP2K1, MAP2K7, PTK2, PVT1, RAG2, RANBP2, RB1, RELA, RNASE3,
RPL17, SKI, SMARCA1, SNCA, ZEB1, TEK, TERT, TGFBR3, THY1, TYMS, VEGFC, XPO1, TNFRSF10B, BANF1, BCL10, MBD2, LATS1, HDAC9, SPATA2, TSPAN1, NCOA2, OGA, KLRK1, SMUG1, PART1,
MAGEC2, EGLN1, ZNF395, ASPSCR1, LIN28B, LINC01194, MIR622, NUTM2A, RPL17-C18orf32, KLRC4-KLRK1, PERCC1, LOC110806263, AADAC, ABL2, ACTB, ADARB1, PLIN2, ACAN, ALB, AMFR, AMHR2, ANGPT1, BIRC5, FAS, RND3,
ARHGAP1, ARR3, STS, ARSF, ATM, FOXL2, BPI, BTC, PTTG1IP, CALB2, CALD1, CALM1, CALM2, CALM3, CAMP, CAPN6, CASP8, CASR, CBL, KRIT1, CCND2, CCND3, CD1D, CD3D, CD3E,
CD247, CD14, CD28, CD38, CD47, CD68, CDK2, CDK9, CDKN1B, CDKN1C, CDKN2C, CEL, CFL1, CLU, CLIC1, ABCC2, COL9A1, COL9A2, COL9A3, COMP, MAP3K8, CPE, CREB1, CRHR1, CRP,
CSF1, CSF2RA, CSF2RB, CSF3, CSK, CSPG4, CCN2, CTLA4, CUX1, CXADR, CYP3A4, DAXX, DCN, DCTN1, GADD45A, TIMM8A, DHFR, DPP4, ATN1, HBEGF, EDN1, EDNRA, CTTN, EPAS1, ERN1,
ESD, ETV5, F2R, FABP3, ACSL3, ACSL4, FAU, FCGR3A, FCGR3B, FER, FGF1, FGFR1, GPC5, FGFR4, FHIT, FLT4, FOSB, FPR1, FSHR, GABRG2, GAS6, GCG, GFAP, GH1, GCLC,
GLUL, GNAS, MSH6, H2AX, HIC1, HK2, HPRT1, HRH1, HSPB1, HSP90AA1, IDH2, IFI27, IFNA1, IFNA13, IFNG, IGFALS, IGFBP2, IGFBP7, RBPJ, IL2, IL2RG, IL3RA, CXCR2, IL10, IL15,
ILK, CXCL10, JAK2, JUN, KCNJ4, KIF22, LCK, LCP1, LEP, LGALS1, LOX, LSS, MAD2L1, SMAD4, MAGEA3, MAPT, MCAM, MCL1, MCM2, MCM3, MEF2A, MGMT, MKI67, FOXO4, MMP2,
MMP11, MMP14, MSH2, MST1, MT-CO2, MTHFR, MTTP, MUC1, MUC6, MXI1, MYL2, HNRNPM, NCAM1, NFATC1, NFKBIA, NMB, NOS1, NPAS2, NTRK3, OPRM1, P4HB, PAX5, SERPINA5, PCNA, PDGFA,
PECAM1, PGF, PGR, PHF1, SERPINB9, PLAU, PLIN1, POU4F1, POU5F1, PPARG, PPP1R1A, PTPA, PRF1, PRKAR1A, MAPK8, PSMD4, PSMD9, PTPN11, PTPRG, RAC1, RAD51, RAD51B, RARA, RBP1, REST,
ROM1, RPS6, RRBP1, RREB1, S100A1, S100A10, S100A11, S100B, ATXN2, SCN1A, SCN8A, CCL2, SFRP1, SFRP2, SFRP4, SRSF1, FBXW4, SLAMF1, SLC9A3, SLC12A3, SNAI1, FSCN1, SOD1, SOX9, SOX10,
SP3, SPG7, SSX1, STAT1, STAT5A, STAT5B, STAT6, STK3, AURKA, SYN1, TAF12, VPS72, PPP1R11, TFPI, TGFA, TGFB1, TLN1, TM7SF2, TPM3, TPM4, HSP90B1, TRIO, TSC2, TTF1, HIRA,
TWIST1, TYK2, TYRO3, UBE2I, NR1H2, EZR, VIM, VIPR1, WEE1, XPA, YES1, ZAP70, PAX8, CXCR4, SCG2, AIMP2, MAFK, TFPI2, KAT6A, NR4A3, SLC25A16, HMGA2, ARID1A, AXIN1, BAP1,
FZD4, ULK1, CAVIN2, CUL4A, LGR5, PLPP2, DYNLL1, IRS2, TNFSF10, FBP2, PER2, ENDOU, GPRC5A, USP6, P2RX6, COPB2, KLF4, CD163, SLIT2, GRAP2, KCNK6, ABCG2, NAPSA, GDF15, EEF1E1,
CLOCK, TCL1B, ESPL1, SART3, KEAP1, MELK, RUSC2, NR1I3, CCS, G3BP1, ADGRG2, ZNF197, TRIM13, TUBB3, MYL9, NDC80, CIB2, CIB1, ZNRD2, MRPL28, AHSA1, MYL12A, DCTN6, NES, PLK2,
HPSE, SUB1, OS9, SLC27A5, TDRKH, CNMD, TOPBP1, ZWINT, RASSF1, CHEK2, DUSP12, TUSC2, CBX3, MMRN1, ATF6, SIRT2, KDM1A, MGA, CRTC1, SIRT1, TARDBP, HEY1, SUZ12, LPAR3, RNF19A,
POT1, SH2B1, POLDIP2, CYFIP2, B3GAT1, TNFRSF21, POLM, EML4, DROSHA, NXT1, OBP2A, F11R, TMED7, PHF11, GP6, KLF3, ATRAID, ISYNA1, GDE1, TPPP3, FGFRL1, UGT1A1, FEV, LAMTOR1, FBXW7,
LARP6, ZNF331, BATF3, MAML3, RBM38, DEPDC1B, CMAS, ACKR3, SLURP1, ABHD6, ODF2L, AHRR, MRTFB, MIB1, CCAR2, PRUNE1, LGR6, ERVK-6, DCLRE1C, SMURF2, PINK1, ZFTA, LIN28A, CAMKMT, GRHL2,
PDCD1LG2, MPIG6B, COL18A1, ZFP91, PARP9, ABRAXAS1, MAML2, RITA1, IL33, ATP23, NAPRT, HAUS8, MUC16, MYL12B, NACC1, ARAP1, MRGPRX3, MRGPRX4, EXOSC6, PRAP1, PIK3AP1, TPPP2, RBM45, LRRC15, AFAP1L1,
GPR151, CD109, AMER1, SIK1, TTL, AMOT, OXER1, DDX53, FLCN, RPSAP52, GPRC6A, RICTOR, CASC2, MRGPRX1, SACK1H, ABCB5, C16orf96, TICAM2, MIR127, MIR130B, MIR145, MIR149, MIR221, MIR222, MIR30C1,
MIR30C2, VN1R17P, GPR166P, MIR133B, MIR370, MIR375, POU5F1P3, POU5F1P4, CXADRP1, NUTM2D, CCR2, OS4, MIR1226, TMED7-TICAM2, MIR761, PSC, H3P12, SIK1B, LINC02210-CRHR1, MTCO2P12, ERVK-32, H3P9, H3P23
